# ATXN2

Organism: Homo sapiens
Source: Harmonizome dataset NURSA Protein-Protein Interactions
Set type: interacting protein
Association: protein-protein associations by co-occurrence of proteins in complexes recovered using IP-MS
Measurement: protein complex by immuno-precipitation followed by mass spectrometry

ataxin 2. The autosomal dominant cerebellar ataxias (ADCA) are a heterogeneous group of neurodegenerative disorders characterized by progressive degeneration of the cerebellum, brain stem and spinal cord. Clinically, ADCA has been divided into three groups: ADCA types I-III. Defects in this gene are the cause of spinocerebellar ataxia type 2 (SCA2). SCA2 belongs to the autosomal dominant cerebellar ataxias type I (ADCA I) which are characterized by cerebellar ataxia in combination with additional clinical features like optic atrophy, ophthalmoplegia, bulbar and extrapyramidal signs, peripheral neuropathy and dementia. SCA2 is caused by expansion of a CAG repeat in the coding region of this gene. This locus has been mapped to chromosome 12, and it has been determined that the diseased allele contains 37-50 CAG repeats, compared to 17-29 in the normal allele. Longer expansions result in earlier onset of the disease. Alternatively spliced transcript variants encoding different isoforms have been identified but their full length sequence has not been determined. [provided by RefSeq, Jan 2010] (NCBI Entrez Gene Database, 6311)

Genes (1):
LSM12

Link: http://www.ncbi.nlm.nih.gov/gene/6311
